Conjunctivitis ligneous
Homo sapiens, Enrichr library Rare Diseases AutoRIF ARCHS4 Predictions

Set type: genes associated with a disease
Resource: https://amp.pharm.mssm.edu/geneshot/

Genes (200):
CYP8B1, HSD17B6, ARG1, GLYATL1, GYS2, CYP2E1, FTCD, APOC4-APOC2, MTND4P20, FMO5, HABP2, SLC2A2, SLC22A7, HPX, C4BPA, OTC, INHBC, TFR2, SERPINC1, C9, MST1, GCKR, CPB2, SERPINA10, HPN,
CYP4A11, ABCG8, UGT2B4, GJB1, HSD17B13, ALB, ANG, F13B, TMEM176A, ORM2, SLCO1B1, SLC17A4, SLC25A47, AFM, PCK1, C2, ACMSD, SLC28A1, DPYS, FMO3, RBP5, HGD, LPA, VTN, AZGP1P1,
TAT, IGFALS, C3, PLG, CFHR3, CFB, FETUB, SLC27A5, CPN2, MAT1A, CYP2C18, HNF4A, ITIH3, G6PC1, C1RL, GNMT, SLC10A1, SERPINA4, ITIH4, RBP4, SERPIND1, BAAT, CYP2B6, CFHR2, ABCC6,
MASP2, CYP2C9, F11, ACOX2, BHMT2, C4B, ADH4, HAO1, TMPRSS6, EHHADH, F7, UGT1A3, GC, CYP4F3, PLGLB2, RDH16, RGN, NR1H4, AMBP, KLKB1, MLXIPL, ABCG5, CFH, ALDH8A1, HP,
SERPINA1, C4A, MAOB, APOA5, CYP2A6, UGT1A4, FGA, NR1I2, AADAC, GLYCTK, SLC27A2, APOC1, APOF, AGXT, PAH, UROC1, RP11-35N6.6, PIPOX, DMGDH, SERPINF2, C8B, NAT2, CYP4F2, HPR, HPD,
C8A, SLC22A1, CFI, F9, ADH1A, RP4-608O15.3, CFHR1, SLC38A3, CFHR4, LRG1, UGT1A1, HGFAC, FGB, A1CF, CYP4A22, AMDHD1, ABCB11, SLC22A10, ACSM5, ABCB4, UGT2B7, SAA4, AGXT2, SARDH, HAAO,
C1S, KNG1, APOC3, UGT2B10, A1BG, ENTPD5, ACOT12, TDO2, AKR1C4, HAO2, SULT2A1, C6, FCN2, GBP7, ADH1C, PGLYRP2, HRG, PROC, FGL1, SDS, C5, FGG, ACSM2A, ADH6, CYP2D6,
F12, AOX1, C3P1, EPHX1, CFHR5, CES1, ACSM2B, CYP2C8, UGT2B15, PRODH2, ASGR2, APCS, BHMT, F2, ADH1B, SEC16B, MBL2, ORM1, RP5-966M1.6, APOC2, PON1, ITIH1, ANGPTL3, APOH, GLYAT
